Gene list: VANOXERINE
Species: Homo sapiens
Database: Harmonizome dataset DGIdb Drug Targets 2026
Description: An N-alkylpiperazine that consists of piperazine bearing 2-bis(4-fluorophenyl)methoxy]ethyl and 3-phenylpropyl groups at positions 1 and 4 respectively. Potent, competitive inhibitor of dopamine uptake (Ki = 1 nM for inhibition of striatal dopamine uptake). Has > 100-fold lower affinity for the noradrenalin and 5-HT uptake carriers. Also a potent sigma ligand (IC50 = 48 nM). Centrally active following systemic administration. (Chemical Entities of Biological Interest Ontology, CHEBI_64089)
Link: https://dgidb.org/results?searchType=drug&searchTerms=VANOXERINE
Set type: drug
Association: protein-drug associations by data aggregation and curation
Measurement: association by data aggregation

Genes (13):
OPN4, ADORA3, THPO, SLC6A3, HTT, MTOR, CBX1, ATXN2, ATAD5, CYP2C9, TP53, CYP2C19, CYP2D6
